Organism: Mus musculus
Source: miEAA, NPInter mature

microRNAs (6):
- mmu-miR-1298-5p
- mmu-miR-18a-5p
- mmu-miR-18b-5p
- mmu-miR-290a-5p
- mmu-miR-292a-5p
- mmu-miR-293-5p

microRNA set: Lca5l
